neurodevelopmental disorder with microcephaly, epilepsy, and brain atrophy
Homo sapiens, Rat Genome Database disease ontology annotations

An autosomal recessive intellectual developmental disorder characterized by global developmental delay, severe intellectual disability with poor or absent speech and autistic stereotypic behaviors, microcephaly, early-onset generalized seizures, and hypotonia that has material basis in homozygous mutation in the TRAPPC6B gene on chromosome 14q21.

Identifier: DOID:0060934
Synonyms: NEDMEBA; TRAPPC6B-RELATED CONDITION; TRAPPC6B-RELATED NEURODEVELOPMENTAL DISORDER
Parent terms: is a autosomal recessive intellectual developmental disorder
Evidence codes: IAGP association of genotype and phenotype

Genes annotated directly (3):
- CHD1 (chromodomain helicase DNA binding protein 1): IAGP from ClinVar PMID:25741868
- TRAPPC6B (trafficking protein particle complex subunit 6B): IAGP from ClinVar; IAGP from OMIM; IAGP from ClinVar PMID:25741868; 2 more
- ZNF808 (zinc finger protein 808): IAGP from ClinVar PMID:25741868
